Transcription factor: LHX5 (LIM homeobox 5)
Species: Homo sapiens
Database: ChEA3 tissue library, innate immunity
Content: genes co-expressed with the factor in samples of this tissue

Co-expressed genes (300):
NCAN, EBF3, RGMB, ELAVL2, CD24, STMN2, NSG2, DNER, NHLH2, BEX1, PHF21B, KCNQ2, APLP1, PRR36, EBF2, CRMP1, ADCYAP1, SULT4A1, CDK5R1, SNAP91, NXPH4, NUDT11, NREP, FSTL5, PSD2,
RUNX1T1, LMTK3, MAP6, PFN2, SOBP, MCF2L, TMEM35A, TFAP2B, KIAA0408, REEP1, POU3F3, BRSK2, POU4F1, STMN3, TAC1, SOX11, POU3F2, CTNNA2, ROBO2, CLIP3, NDRG4, FEZ1, DPYSL3, ATP1A3, MLLT11,
DIRAS1, ZIC1, TUBB3, NHLH1, RBFOX2, DPYSL4, NRXN1, NRG3, CPLX2, DCX, SV2A, PPFIA2, GPM6B, RBFOX1, INA, CASTOR3P, ZNF536, SLC17A6, NYAP1, PKIA, STMN4, UNC13A, GNG3, GNG2, MTURN,
ELAVL4, SEZ6L, SIX2, ST8SIA2, DZIP1, NMNAT2, SYT13, TCAF1, SCD5, PDZD4, IRX2, CADPS, KIF21A, MYT1L, NAP1L3, CASK, NAPB, GRIA2, CNTN2, PNMA8A, NAP1L2, MAGED4B, TMSB15A, RAB3A, ACTL6B,
NOL4, SLITRK1, FHL1, GNAO1, MORN4, EN1, JPH4, CTNND2, ATCAY, RCN2, HTATSF1, NOVA1, TUBB2B, CNTN1, PCP4L1, TUB, PPP2R2B, ARMCX3, NEUROD6, EFNB3, VANGL2, FAM171A1, CXADR, DPP10, B3GALNT1,
TCEAL2, KIF5A, SBK1, KLC1, MAP2, MAPT, DDAH1, AUTS2, FGF11, DBN1, MAST1, ENO2, GRIA4, MAP9, TUBB4A, NKAIN1, ZIC2, SPTBN2, ADCY5, MAGEF1, SRCIN1, BEX2, CHL1, SYT4, KIF1A,
KIF5C, SNAP25, MEX3A, OLFM1, FNBP1L, PCDH10, APBA2, CBLN1, XKR7, PAK3, SERTAD4, B4GAT1, SCN3B, NPAS3, CALB2, NFIB, SOX1, RALYL, PEG3, LMX1B, PJA1, KIF3C, DPYSL5, SEMA6A, NTM,
LDB2, CACNA2D1, ABI2, ADCY1, RCOR2, KIF26B, MDGA1, SHROOM2, HSDL1, DLG3, FHOD3, SNCAIP, NEO1, PURG, ASXL3, SEPTIN3, KIAA1549, DLG2, SCHIP1, UCHL1, HMGN1, MAPK10, SLAIN1, ZNF423, L1CAM,
NGRN, KIF3A, GPC2, NUDT10, TAGLN3, BNIP3, TMEFF2, CCDC184, DNALI1, TCEAL5, PIP4K2B, KLHDC8A, BASP1, POU3F4, PTPRN2, GRIK5, CPE, TUSC3, RP11-382A20.3, CORO2B, NOVA2, TSPYL4, HABP4, NEUROG2, RAB3C,
USP22, BSN, PLPPR4, GRIN2B, NDN, NADK2, GPM6A, CHD5, ATAD1, GOLGA2P10, PTPRD, NRXN2, CDH2, MAGI1, TMEM178B, GPRASP1, TMEFF1, LRRN1, NLGN4X, CADM4, UNC5D, SOX4, MAPK4, PODXL2, PLPPR5,
ADGRB3, CASD1, IGDCC4, ST6GAL2, RAB6B, RP3-403A15.5, WNK2, CACHD1, TSPAN5, DCLK2, SGCB, ZIC4, ARFGEF3, GALNT8, UBE2QL1, STOX2, C14orf132, TTC3, SDK1, ANK2, WNT3, CACNG4, MAPK8IP1, ROBO1, SYT1,
SALL2, TMEM14A, GPR161, THSD7A, PAX3, PIK3R3, SHC3, GPRASP2, ABCA3, ROBO3, RFX4, MYH10, CRIP2, LRRC7, B4GALNT4, CNTN4, PGAP4, KIAA1549L, FRRS1L, TRIM9, CADM3, SYT11, CRISPLD1, LHFPL4, IRX1
